Relations of Homo sapiens ST8SIA2 in MSigDB transcription factor motif sets, through Pathway Commons

ST8SIA2 has its expression controlled by GTF3A; HOXA9; KAT2B; LEF1; MAZ; MEIS1; MTF1; NF1; PAX2; SP1; STAT1; STAT2; VDR; ZBTB14.